# intermediate conductance calcium-activated potassium channel activity

Organism: Rattus norvegicus
Source: Gene Ontology annotations
Aspect: molecular function
Evidence codes: IBA biological aspect of ancestor; IDA direct assay; IEA electronic annotation; ISO sequence orthology

Enables the transmembrane transfer of potassium by a channel with a unit conductance of 20 to 85 picoSiemens that opens in response to stimulus by internal calcium ions. Intermediate conductance calcium-activated potassium channels are more sensitive to calcium than are large conductance calcium-activated potassium channels. Transport by a channel involves catalysis of facilitated diffusion of a solute (by an energy-independent process) involving passage through a transmembrane aqueous pore or channel, without evidence for a carrier-mediated mechanism.

Genes annotated directly (1):
- Kcnn4 (potassium calcium-activated channel subfamily N member 4): enables, IDA PMID:10532960; IDA PMID:12606302; IDA PMID:20616305; IDA PMID:21868633; 3 more

Identifier: GO:0022894
Synonyms: IK calcium-activated potassium channel activity; IK KCa channels; intermediate conductance KCa channels
Parent terms: is a calcium-activated potassium channel activity
